GO term: mismatch repair complex
Species: Aspergillus nidulans FGSC A4
Database: Gene Ontology annotations
Description: Any complex formed of proteins that act in mismatch repair.
Identifier: GO:0032300
Parent terms: is a protein-containing complex; part of intracellular anatomical structure
Child terms with annotated genes: MutSalpha complex (2); MutLalpha complex (3); MutLbeta complex (1)
Aspect: cellular component
Evidence codes: IBA biological aspect of ancestor; IEA electronic annotation

Genes annotated directly (4):
- ANIA_01564 (putative DNA mismatch repair protein): part of, IEA
- ANIA_06316 (ATP-binding mismatch repair protein PMS1): part of, IEA
- ANIA_00126 (mismatch repair ATPase MLH1): part of, IEA
- ANIA_04365 (putative DNA mismatch repair protein (Mlh3)): part of, IBA; IEA

Further genes annotated to more specific terms (2):
- ANIA_01708 (mismatch repair ATPase MSH6)
- ANIA_10621 (mismatch repair ATPase MSH2)
